# Leptospirosis

Organism: Homo sapiens
Source: DisGeNET, all sources
Class: Disease or Syndrome

Score 0.1 to 0.3 (5):
ACHE, ADA, BCHE, ACAT1, MAT1A

Score below 0.1, mostly text-mined (65):
- TLR2 (toll like receptor 2)
- IL1B (interleukin 1 beta)
- TNF (tumor necrosis factor)
- ANK1 (ankyrin 1)
- CXCL8 (C-X-C motif chemokine ligand 8)
- IL10 (interleukin 10)
- CCL2 (C-C motif chemokine ligand 2)
- SPTB (spectrin beta, erythrocytic)
- HAP1 (huntingtin associated protein 1)
- SERPINA3 (serpin family A member 3)
- APEX1 (apurinic/apyrimidinic endodeoxyribonuclease 1)
- APOA1 (apolipoprotein A1)
- AZU1 (azurocidin 1)
- CASP3 (caspase 3)
- CD40LG (CD40 ligand)
- CES1 (carboxylesterase 1)
- CISH (cytokine inducible SH2 containing protein)
- CRP (C-reactive protein)
- F10 (coagulation factor X)
- FUT4 (fucosyltransferase 4)
- GEM (GTP binding protein overexpressed in skeletal muscle)
- CXCR3 (C-X-C motif chemokine receptor 3)
- CXCL1 (C-X-C motif chemokine ligand 1)
- CXCL2 (C-X-C motif chemokine ligand 2)
- HLA-DQB1 (major histocompatibility complex, class II, DQ beta 1)
- HLA-DRB1 (major histocompatibility complex, class II, DR beta 1)
- HP (haptoglobin)
- HSPD1 (heat shock protein family D (Hsp60) member 1)
- ICAM1 (intercellular adhesion molecule 1)
- IL6 (interleukin 6)
- CXCR2 (C-X-C motif chemokine receptor 2)
- IL12RB1 (interleukin 12 receptor subunit beta 1)
- IL17A (interleukin 17A)
- IL18 (interleukin 18)
- ITGAM (integrin subunit alpha M)
- KIR3DL1 (killer cell immunoglobulin like receptor, three Ig domains and long cytoplasmic tail 1)
- LAMB1 (laminin subunit beta 1)
- LBP (lipopolysaccharide binding protein)
- LGALS3 (galectin 3)
- MICE (MHC class I polypeptide-related sequence E (pseudogene))
- MME (membrane metalloendopeptidase)
- REN (renin)
- S100A1 (S100 calcium binding protein A1)
- S100B (S100 calcium binding protein B)
- CCL3 (C-C motif chemokine ligand 3)
- SELE (selectin E)
- TCOF1 (treacle ribosome biogenesis factor 1)
- TLR1 (toll like receptor 1)
- TLR4 (toll like receptor 4)
- TTR (transthyretin)
- TYRP1 (tyrosinase related protein 1)
- VDAC1 (voltage dependent anion channel 1)
- SCRN1 (secernin 1)
- CADM1 (cell adhesion molecule 1)
- SUMF2 (sulfatase modifying factor 2)
- SLCO1B3 (solute carrier organic anion transporter family member 1B3)
- IL22 (interleukin 22)
- NOD2 (nucleotide binding oligomerization domain containing 2)
- WDR26 (WD repeat domain 26)
- ELMOD3 (ELMO domain containing 3)
- LRG1 (leucine rich alpha-2-glycoprotein 1)
- CST9 (cystatin 9)
- PHETA1 (PH domain containing endocytic trafficking adaptor 1)
- CLYBL (citramalyl-CoA lyase)
- SLCO1B7 (solute carrier organic anion transporter family member 1B7 (putative))

UMLS: C0023364
